# cranial nerve

Organism: Danio rerio
Source: FishEnrichr library Phenotype GeneRIF Predicted zscore
Set type: genes predicted for the term from their co-expression with genes already linked to it

Genes (102):
dld, sox11a, id1, e2f7, neurog1, prim1, ryk, ddx39ab, fgf3, actl6a, tfap2a, ascl1a, sae1, otpb, ttk, nucleolin, dcaf7, cdk2, pcdh18b, cdt1, apela, noto, asb11, arf1, gpc4,
vrtn, snw1, fzd7b, fgfr1a, hes3, gsc, ajuba, ewsr1a, nusap1, esco2, sox3, sall4, snai1a, hdac1, bms1, ctcf, wnt11, amotl2a, her8a, sox11b, foxa3, mylpfa, lft1, vox, dkc1,
racgap1, rad21a, akap12b, cdc6, ybx1, pou3f2b, metap2b, tdgf1, isl2a, znf503, stm, gspt1l, rac1a, smo, foxd3, pou5f3, cdkn1ca, mych, fzd7a, tnnt3a, vgll4l, has2, dpy30, yap1, ascl1b,
tbx16, hcfc1a, nog1, rarab, arf5, etv4, lfng, ror2, bmp2b, rbmx, vangl2, dvl2, dbx1b, selenoh, smarca4a, elavl1a, slc43a1a, ruvbl2, snu13b, ezh2, ssrp1a, ccnd1, sox2, ncaph, dla,
nr2f1a, fbl
